Set: Abnormal Oligodendrocyte Physiology MP:0008917
Species: Mus musculus
Database: Enrichr library MGI Mammalian Phenotype Level 4 2024
Set type: genes associated with a phenotype
Resource: http://www.informatics.jax.org/

Genes (11):
Clcn2, Gfap, Gjc2, Hepacam, Htt, Kif14, Mlc1, Nfasc, S1pr5, Sox10, Tubb4a
